GO term: inositol-1,4,5-trisphosphate 3-kinase activity
Species: Candidozyma auris
Database: Gene Ontology annotations
Description: Catalysis of the reaction: 1D-myo-inositol 1,4,5-trisphosphate + ATP = 1D-myo-inositol 1,3,4,5-tetrakisphosphate + ADP + H+.
Identifier: GO:0008440
Parent terms: is a inositol trisphosphate kinase activity
Aspect: molecular function
Evidence codes: IEA electronic annotation

Genes annotated directly (2):
- CJI97_001944: enables, IEA
- CJI97_003163: enables, IEA
